upper respiratory tract
Mus musculus, Alliance of Genome Resources curated wild-type expression

Identifier: EMAPA:17669
Parent terms: part of respiratory tract
Child terms with annotated genes: nasopharynx (51); upper respiratory tract epithelium (38)
Aspect: anatomical structure

Genes expressed here (3):
- Ackr4 (atypical chemokine receptor 4): (TS23, RNA in situ) PMID:21267068
- Atp1b1 (ATPase, Na+/K+ transporting, beta 1 polypeptide): (TS23, RNA in situ) PMID:21267068
- Rela (Rela proto-oncogene, NFKB subunit): (TS20, RNA in situ) PMID:18161062

Further genes annotated to more specific terms (52):
1700024G13Rik, Atp1a1, Atxn3, Cdh1, Cdkn1a, Cfap100, Cfap144, Cfap157, Cfap92, Dnaaf1, Dnal1, Drc1, Etl4, Eya2, Foxn2, Gtf2i, Hes1, Hip1r, Hoxa5, Inhba, Iqcg, Jag1, Kbtbd11, Kcnj13, Kcnj15,
Krt14, Krt5, Lmna, Ltf, Mdm2, Muc5ac, Nme5, Notch1, Npnt, Pidd1, Pitx1, Prickle2, Prr15, Ptpn23, Saxo2, Sdc1, Sp4, Spaca9, Tgfbr2, Timp2, Tppp3, Trmt1l, Vangl1, Vangl2, Vegfb,
Vsnl1, Wnt10a
